GO term: Roundabout signaling pathway
Species: Bos taurus
Database: Gene Ontology annotations
Description: The series of molecular signals initiated by a SLIT protein binding to a Roundabout (ROBO) family receptor on the surface of a target cell, and ending with the regulation of a downstream cellular process, e.g. transcription.
Identifier: GO:0035385
Synonyms: ROBO signaling pathway; ROBO/SLIT signaling pathway; Roundabout signalling pathway
Parent terms: is a cell surface receptor signaling pathway
Aspect: biological process
Evidence codes: IEA electronic annotation; ISS sequence or structural similarity

Genes annotated directly (3):
- ROBO1 (roundabout guidance receptor 1): involved in, IEA
- MYO9B (myosin IXB): involved in, IEA
- RHOA (ras homolog family member A): involved in, ISS; IEA
